Organism: Homo sapiens
Source: Orphanet rare diseases and associated genes

Associated genes (3):
- PTCH2 (patched 2): disease-causing germline mutation(s), PMID:18285427 PMID:23479190
- SUFU (SUFU negative regulator of hedgehog signaling): disease-causing germline mutation(s) (loss of function), PMID:25403219 PMID:19533801 PMID:22829011
- PTCH1 (patched 1): disease-causing germline mutation(s) (loss of function), PMID:20301330 PMID:19032739

Disease: Gorlin syndrome
A rare hereditary disorder due to autosomal dominant transmission with hamartosis characterized by multiple early-onset basal cell carcinoma (BCC), multiple jaw keratocysts and skeletal abnormalities.
Identifier: ORPHA:377
Parent terms: is a Malformation syndrome with hamartosis; is a Genetic skin tumor or hamartoma; is a Inherited cancer-predisposing syndrome; is a Inherited nervous system cancer-predisposing syndrome; is a Rare skin tumor or hamartoma; is a Rare disease with odontological manifestation
